ONCODG1
Homo sapiens, Harmonizome dataset CCLE Cell Line Gene Expression Profiles

Oxyphilic papillary thyroid carcinoma cell line. (BRENDA Tissue and Enzyme Source Ontology, BTO_0004847)

Set type: cell line
Association: gene-cell line associations by differential expression of gene across cell lines
Measurement: gene expression by microarray

High expression (349):
SPON1 RYK LINC00312 SAMD8 EIF4EBP2 TRHDE RAB11FIP4 USP25 KPNA1 SPOCK2 CD47 SEC24C AP3M1 PPA1 MORF4L2 SLC49A4 IFT57 RAB11FIP2 SAR1A EIF4G2 ECD U2SURP MRPS16 CLNS1A AMOTL2
PPFIBP1 KAT6B CDH6 WDR5B WSCD2 LINC00458 LIX1 NDUFC2 MACROH2A2 RAI14 BMP7 ARHGEF17 MEOX1 MUC16 GPR162 ACER3 ALG8 PAK1 CILP PLEKHG2 LOC100507291 RAB12 RPL32P3 NF1 PDE9A
C2orf68 PPP1CB INTS4 SGPL1 ACOT9 BHLHE41 RMP64 HSPBAP1 KCTD21 UMPS GDPD5 USP35 SIM1 EMX2OS ZBED5 DDX50 DNAJB12 SLC34A2 ZNF503-AS2 AAMDC LARP1B DDX21 LMCD1 MCU TMCC3
DYDC2 ITGB8 USP39 DUSP13B RSF1 THRSP CLIC5 BEAN1 DIRAS2 MED29 CMTM6 ZWINT LOC100505650 NPR1 ZMYM1 ANAPC16 B4GALT5 TIMMDC1 MLF1 TRIM44 WT1 NUCKS1 ZNF780A GFOD3P C19orf12
RUVBL1 CA2 ASCC1 PGS1 NECTIN3-AS1 KIF1B STAU1 GK5 SLC16A1 KCNJ5 FHDC1 ZYG11A PLXNB1 PALM PELI1 PRKCI RASL12 TPH2 KLHL14 NUDT16 DZIP3 HDAC7 DHCR24 MICU1 COL26A1
SUPV3L1 SAMD4B PAF1 PSMC4 MSS51 ARHGAP29 FAM181A GRM1 POP4 ULK4 BEX4 LZTS2 TCEAL8 SLC48A1 CDH18 SSUH2 TSEN34 OSBPL11 SSPN EMSY ANXA7 PPP1R1A LGALS14 DLG5 YME1L1
THOC5 WT1-AS ATR LOH12CR2 VPS26A COX7B2 LOC100129550 ZNF148 URI1 USP54 SUPT5H RNF180 SPICE1 TWNK BTC USF3 RUFY2 CAPN6 SOX17 RNF114 DRC11 UVRAG ANXA11 PAX8 CEP63
OGFOD3 KPNA4 FAR1 TMCC1 KIFBP EMX2 NPR3 CAPN5 RIMS1 MIX23 EPN2 MBOAT7 ATP6V0D2 RHEX TM7SF3 DYDC1 HES4 CHCHD1 HMGCS1 RBMXL1 EIF2S3 MAPK1IP1L FBN2 SLC25A34 PRXL2A
PRPF31 SFTPD TMEM267 UQCRC1 GALNT17 NRAD1 PSMD6 BBOX1 DBR1 PLD3 CCNE1 RAI2 MEX3A CEP95 POLR3A SERTAD3 OLFML2A SNX4 THOC7 RNF150 AIF1L PIK3R4 DDX5 SOCS3 FAM241B
ZNF562 SOSTDC1 CCDC6 YES1 IL1R1 TRPV6 BTG3 COMMD2 DRC10 RAB7A LRRC20 SPATA2 NPAS3 LINC00052 ABCA4 KCNJ13 RPS3 HTR2C TMEM100 CAMTA1 PIK3C2A EIF3M SLITRK2 NR1D2 WDR11
INHBB ZNF780B SERPINA5 PPP3CB DPM1 CBX3P2 ING4 ADAMTS8 DNA2 ACTR1A PLEKHG1 TCEAL9 LOC100130502 RPS16 TRAM1L1 ARK2N CLDN6 APOOL ANXA2P2 CLDN16 ANXA2P1 ZIC1 NTF3 CMTM4 LMBR1
FGF18 ATL2 ERBB4 HMGB3 CUEDC2 TSKU PLEKHM2 TMEM128 KIAA2013 EID2 GMEB2 MYO10 CMYA5 CDKN1C MRPL43 TMC4 ATP5PF DNAJB13 BEX2 ZFP64 TVP23C TIMM50 FBN3 CABLES2 OTOF
TMEM221 HOXA-AS2 WEE1 COPB2 MTMR1 KLHDC8A KLHL35 PBLD CNOT7 THSD7B FAM107A FLG FGFR1OP2 ENO1-AS1 WSB1 SLC9A8 ZC3H12B NAA50 ATN1 TCEAL4 NDUFB4 ST7-AS1 WFDC2 ANKRD33B NDUFB10
NF2 APOA1 KCNS1 RAE1 RPN1 ENDOU TFPT DYRK1B TPTE TSPAN14 MED21 TMEM178A CPA6 ENAH ZFR2 NAB1 RAPGEF3 FAT2 CSE1L MED9 ABCD4 RBM11 MRPL3 ADAMTS15

Low expression (191):
ETAA1, SCFD1, PTH, TAF3, RERG, LCMT2, HECTD1, PLXNA4, LTC4S, FCRL1, CHMP2A, CHMP4A, ISLR, GTPBP6, PDE6D, IZUMO4, HDDC3, ALDOB, LRRC73, LOC401176, LINS1, BEST3, BORCS6, VKORC1, RGS18,
REG1A, SMDT1, ZNF544, SOX14, ZNF688, TRMO, PRSS27, PLBD2, MCEE, UMODL1, GPATCH11, LOC284837, MPI, MAN2B1, ARHGEF9, ZNF597, EFS, ZRSR2, C9, ASZ1, PTPRZ1, CDR1, LINC00473, STRIP2, OSTM1-AS1,
SPDYE1, DTD2, COASY, MAD2L1BP, CST2, NUBPL, CA10, EPB41L3, SYP, GPANK1, TFCP2, PDPK1, PROX1-AS1, MNDA, CDR2, CDS2, G2E3, AVP, ADAMTS19, SLC7A6, TRIM4, ZNF79, CCDC134, TFB1M, RELL2,
FCMR, MRM3, B3GALT5, IL3, TRARG1, PARP15, VWA7, OPA3, SPESP1, PDE6C, TMEM101, CNBD1, UBR2, MYCT1, PTPRH, ZNF439, SMG9, BCKDK, ABHD16A, FABP3, LYPLAL1, UGT2B17, CFAP61, TRNAU1AP, WASHC3,
KXD1, TRAV25, SNHG32, ELF5, ATP8A2, SCP2D1, KLRD1, RTTN, M1AP, SEC11C, DTHD1, AARS1, NENF, ACTMAP, MRPL46, RAG2, SPEM1, SCAMP2, MRO, SYT14, ABHD2, FAM170A, ZCCHC13, MTRF1, L3MBTL2,
SMIM29, SLC5A8, BHMT2, GPS2, PHF19, CISD3, SMPD3, ATXN3L, OR51B6, ZNF747, H1-5, FTL, ZNF225, KRT3, DNM2, BAX, PGLYRP2, ZNF407, AHCYL2, HSPB7, MAGEC1, AMDHD2, TAPBPL, CD163L1, FCRLA,
TMEM120A, AP3D1, HSPA12B, RPS6KA6, CHAD, GLRX2, PPCDC, TOR3A, LRRC28, GMPPA, DCPS, TBC1D25, CDKN1A, CBLN4, MAPDA, TPD52L3, NXF3, ZNF830, LOC100507600, RBMXL2, ITGB1BP1, FOXA3, TDP2, SUGT1, ERICH3,
WIZ, IMP3, NEK9, LOC100506558, DDX4, POU2F3, UBOX5, FGL2, CALHM6, PHLDB3, GRIA2, NR4A3, AARSD1, TXN2, SERPINB10, ARL8B
